# ERBB2-ERBB3 signaling pathway

Organism: Xenopus tropicalis
Source: Gene Ontology annotations
Aspect: biological process
Evidence codes: IBA biological aspect of ancestor

The series of molecular signals initiated by binding of a ligand to a ERBB3 receptor on the surface of a cell, followed by transmission of the signal by a heterodimeric complex of ERBB2 and ERBB3. ERBB2, which does not bind any known ligand, is activated through formation of a heterodimer with another ligand-activated ERBB family member such as ERBB3. ERBB3 also has impaired kinase activity and relies on ERBB2 for activation and signal transmission.

Genes annotated directly (1):
- nrg1 (neuregulin 1): involved in, IBA

Identifier: GO:0038133
Synonyms: ERBB2-ERBB3 signalling pathway; HER2-HER3 signaling pathway
Parent terms: is a ERBB2 signaling pathway; is a ERBB3 signaling pathway
